Organism: Homo sapiens
Source: Enrichr library DSigDB
Set type: genes related to a drug: targets, kinase assay hits, perturbation signatures and literature links
Resource: http://tanlab.ucdenver.edu/DSigDB/DSigDBv1.0/

Genes (25):
GABRP, GABRA5, GABRA4, GABRA1, GABRA3, GABRA2, GABRE, GABRG3, GABRQ, ESR1, GABRB3, GABRB1, BAZ2B, BRD4, GABRD, KAT2B, GABRA6, GABRB2, BRD3, GABRG1, GABRG2, BRD2, PBRM1, CREBBP, BRDT

Gene list: triazolam
